# seminal fluid

Organism: Mus musculus
Source: Alliance of Genome Resources curated wild-type expression
Aspect: anatomical structure

Genes expressed here (2):
- Qsox1 (quiescin Q6 sulfhydryl oxidase 1): (TS28, western) PMID:18034316
- Serpine2 (serine (or cysteine) peptidase inhibitor, clade E, member 2): (TS28, immunohistochemistry) PMID:8306878

Identifier: EMAPA:36543
Parent terms: is a semen
